Organism: Homo sapiens
Source: Gene Ontology annotations
Aspect: biological process
Evidence codes: IBA biological aspect of ancestor; IEA electronic annotation; ISS sequence or structural similarity; TAS traceable author statement

Genes annotated directly (5):
- MAPT (microtubule associated protein tau): involved in, TAS (occurs in hippocampal neuron) PMID:28386764
- NTRK2 (neurotrophic receptor tyrosine kinase 2): involved in, IBA
- SH3GL2 (SH3 domain containing GRB2 like 2, endophilin A1): involved in, ISS; IEA
- TMEM108 (transmembrane protein 108): involved in, ISS; IEA
- WASF1 (WASP family member 1): involved in, ISS; IEA

Genes annotated directly: involved in, IEA (4):
EEF2, EEF2K, EIF4A3, GRIA1

GO term: cellular response to brain-derived neurotrophic factor stimulus
A process that results in a change in state or activity of a cell (in terms of movement, secretion, enzyme production, gene expression, etc.) as a result of a brain-derived neurotrophic factor stimulus.
Identifier: GO:1990416
Synonyms: cellular response to BDNF stimulus
Parent terms: is a cellular response to nerve growth factor stimulus
